Organism: Drosophila melanogaster
Source: Alliance of Genome Resources disease annotations
Evidence codes: IEA electronic annotation

Associated genes (1):
- CG8230 (uncharacterized protein): implicated via orthology, IEA based on DYM (Hsa)

Disease: Smith-McCort dysplasia 1
A Smith-McCort dysplasia that is characterized by short limbs and a short trunk with a barrel-shaped chest and has material basis in homozygous or compound heterozygous mutation in the DYM gene (607461) on chromosome 18q21.
Identifier: DOID:0081270
Synonyms: SMC1
Parent terms: is a Smith-McCort dysplasia
